Relations of Homo sapiens NR0B2 in MSigDB transcription factor motif sets, through Pathway Commons

NR0B2 has its expression controlled by BACH2; CEBPA; FOXA1; FOXF2; JUN; MAX; MAZ; MEF2A; MYC; NKX2-1; NR1H4 [PMID 17963371, 19072826, 21480330, 22540009]; PAX4; RXRA; TBP; ZHX2.